Organism: Homo sapiens
Source: Enrichr library Azimuth 2023
Set type: marker genes of a cell type
Resource: https://azimuth.hubmapconsortium.org/

Genes (9):
GPR183, TMSB4X, CAV1, CD27, GZMK, FGFR1, FXYD2, NUCB2, MYB

Set: PBMC-L3-Double-negative T 2
